ZBED1 (zinc finger BED-type containing 1)
Homo sapiens, ChEA3 tissue library, skin

Content: genes co-expressed with the factor in samples of this tissue

Co-expressed genes (300):
TOM1, MAN2B1, MXD4, CENPB, ARHGEF10L, TBC1D9B, WDR81, FBXW5, STK11, ABR, ZSWIM8, SEPTIN9, HDAC5, RP11-958N24.1, PPP6R2, FOXO4, MYO9B, PLEKHM2, PFKL, ABHD17A, KIFC3, AKT1, SBF1, OSBPL5, MGAT1,
GRAMD4, PPP1R12C, BAHCC1, CTDP1, IL17RC, PPP1R9B, SUN2, PLEKHO2, DPP7, VPS51, USP20, PEPD, SLC38A10, LAMB2, PKD1, RAB11FIP3, MAP1LC3A, TAMALIN, ATG2A, RAPGEF1, GNA11, PNPLA6, ARAP1, PPP1R37, SBNO2,
ACADS, WDTC1, IP6K1, MAD1L1, RNH1, LZTS2, EVC, USF2, AP2A1, LRP3, SLC66A2, CDC42BPB, ZNF316, CSNK1G2, NADK, RP11-1212A22.1, CTDSP1, CIC, PKD1P1, OS9, TSC22D4, AKT2, MICAL1, CLCN7, CYBA,
NAPA, KEAP1, GYPC, RPS6KA2, CLIP2, EXOC7, MAP3K3, PKN1, AP5Z1, BTBD2, PLXND1, ZBTB47, LMNA, RABL6, PNMA8B, ARHGEF11, STAT5A, MTCH1, PBXIP1, UBXN6, TAOK2, DAAM2, SLC12A7, ZC3H7B, NUCB1,
AEBP1, INF2, FKBP8, CORO1B, SCAP, PLXNB2, MGRN1, COL18A1, PHRF1, FZR1, ADD1, H6PD, MBD3, INPP5K, ANXA6, PTTG1IP, TSPAN4, MEGF8, GPAT4, THRA, RASA3, TLN1, DIRAS1, EGLN2, STAT6,
PLXNA1, APBB1, MTSS2, PCDHGC3, LRP1, RNPEPL1, VAT1, STARD3, ABL1, GAK, COL16A1, SLC4A2, TSNARE1, REXO1, NIBAN2, PINK1, NR1H2, KATNIP, TTYH3, OGFR, SNX8, DAPK3, DGCR2, IDH2, CROCC,
FCGRT, PRXL2B, POMC, INTS1, PLD3, ITPKB, EML3, HPS1, PACS2, TMEM259, GPSM1, CTSZ, NDST1, PPP6R1, HSPG2, KIAA0930, PARP10, LZTR1, AP2A2, GNB2, PIM3, VPS18, ABCA2, HGS, REPIN1,
PIEZO1, CHD3, PIP5K1C, EVI5L, TBC1D16, TNRC18, TP53I13, TOLLIP, PIK3R2, MAPKAPK2, RAI1, UPF1, NBL1, AMDHD2, NUMA1, BRF1, FAM53B, CST3, HLA-E, POR, ANAPC2, RPTOR, IQSEC1, BLTP2, MAP2K2,
JADE2, SPTAN1, CC2D1B, ADCY6, TMEM250, DIP2C, PI4KA, AGPAT2, DNAJC5, LRP10, MEGF6, ZBTB22, TLE5, ORMDL3, GNL1, GPAA1, UBTD1, FBXO31, SORBS3, TMEM129, HIP1R, NPLOC4, IRF2BP1, FURIN, TESK1,
DNM2, RAB43, MGAT4B, KDM4B, NCOR2, PSAP, MAF1, SKI, MED16, MIB2, RIN3, USP35, ZNF358, SIN3B, MIMS2, FBLN2, USP19, HMG20B, CHMP1A, STRN4, ATXN7L3, TAB1, CD81, CTBP1, CYFIP1,
GSDMD, MYO18A, SCYL1, NAGLU, TNS2, GIGYF1, GATAD2A, PTPRS, OAZ1, ARRDC2, AP5B1, GRINA, AP3D1, GJD3, SLC25A6, FAAP100, FHIP2B, PTPN23, TNS3, ADGRA2, BAG6, LRRC45, ADAT3, RAB1B, CACTIN,
SDF4, XAB2, RP11-350J20.9, SNPH, KCTD2, GTF3C1, EPHX1, GHDC, GTPBP6, HACL2, CERK, SGSM2, ATP8B2, SGSM3, ARID5A, CFAP410, ZER1, GNAI2, RNF31, LDB1, TSPAN9, RAB35, PPM1F, MYO1C, ZDHHC1
